Organism: Candida albicans SC5314
Source: Gene Ontology annotations
Aspect: biological process
Evidence codes: IEA electronic annotation; ISS sequence or structural similarity

Genes annotated directly (3):
- CAALFM_C306110CA (NADH/NAD(+) kinase): acts upstream of or within, IEA
- CAALFM_C500800CA (dioxygenase): acts upstream of or within, ISS PMID:15728502
- POS5 (NADH kinase): acts upstream of or within, IEA

Further genes annotated to more specific terms (15):
AGC1, CAALFM_C113270WA, CAALFM_C108490WA, PRS1, PNP1, BNA4, CAALFM_CR05480WA, CAALFM_C602410WA, NPT1, CAALFM_C201530CA, BNA31, CAALFM_C107840WA, CAALFM_CR05440WA, CAALFM_CR00350WA, GUT2

GO term: NAD+ metabolic process
The chemical reactions and pathways involving nicotinamide adenine dinucleotide (NAD+), a coenzyme that interconverts with its reduced form, NADH, in many redox and catabolic reactions.
Identifier: GO:0019674
Synonyms: NAD (oxidized) metabolic process; NAD (oxidized) metabolism; NAD metabolic process; NAD metabolism; nicotinamide adenine dinucleotide metabolic process; nicotinamide adenine dinucleotide metabolism
Parent terms: is a purine nucleotide metabolic process; is a nicotinamide nucleotide metabolic process
Child terms with annotated genes: glycerol-3-phosphate shuttle (1); NADP+ biosynthetic process (1); NAD+ biosynthetic process (12); NAD+ catabolic process (1); malate-aspartate shuttle (2)
